Organism: Homo sapiens
Source: Rat Genome Database disease ontology annotations
Evidence codes: EXP inferred from experiment; IAGP association of genotype and phenotype

Genes annotated directly (8):
- AGO2 (argonaute RISC catalytic component 2): IAGP from ClinVar PMID:25741868
- AGXT (alanine--glyoxylate aminotransferase): IAGP from ClinVar PMID:25741868
- GNAI2 (G protein subunit alpha i2): EXP from CTD PMID:17277016
- LMNA (lamin A/C): EXP from CTD PMID:10580070; IAGP PMID:25469153; IAGP from ClinVar PMID:25741868
- NKX2-5 (NK2 homeobox 5): IAGP PMID:16896344
- RBM20 (RNA binding motif protein 20): IAGP from ClinVar PMID:25741868
- SCN5A (sodium voltage-gated channel alpha subunit 5): IAGP from ClinVar PMID:11804990
- TRPM4 (transient receptor potential cation channel subfamily M member 4): EXP from CTD PMID:32681584

Further genes annotated to more specific terms (7):
KCNA5 TWNK IRX5 SYNE1 LDLR CRELD1 KCNJ16

Disease: atrioventricular block
A heart conduction disease that is characterized by the impairment of the conduction between the atria and ventricles of the heart.
Identifier: DOID:0050820
Synonyms: Atrioventricular Blocks; Atrioventricular Conduction Block; Atrioventricular Conduction Blocks; AV block; AV blocks
Parent terms: is a heart conduction disease; is a Heart Block
Child terms with annotated genes: first-degree atrioventricular block (2); third-degree atrioventricular block (5); atrial heart septal defect 7 (1)
